# regulation of cytoplasmic translation (GO:2000765)

Organism: Homo sapiens
Source: miEAA, GO Annotations indirect mature

microRNAs (133):
- hsa-miR-302c-3p
- hsa-miR-128-3p
- hsa-miR-4258
- hsa-miR-3196
- hsa-miR-342-5p
- hsa-miR-519d-3p
- hsa-miR-6795-5p
- hsa-miR-520a-3p
- hsa-miR-4271
- hsa-miR-6875-5p
- hsa-miR-3180-3p
- hsa-miR-20a-5p
- hsa-miR-302d-3p
- hsa-miR-1237-5p
- hsa-miR-373-3p
- hsa-miR-520c-3p
- hsa-miR-6756-5p
- hsa-miR-3975
- hsa-miR-93-3p
- hsa-miR-4472
- hsa-miR-4725-3p
- hsa-miR-6747-5p
- hsa-miR-106b-5p
- hsa-miR-328-5p
- hsa-miR-4324
- hsa-miR-4732-3p
- hsa-miR-377-5p
- hsa-miR-4285
- hsa-miR-608
- hsa-miR-4447
- hsa-miR-6130
- hsa-miR-548at-3p
- hsa-miR-20b-5p
- hsa-let-7c-5p
- hsa-miR-6737-5p
- hsa-miR-520f-3p
- hsa-miR-3180
- hsa-miR-1298-3p
- hsa-miR-548aa
- hsa-miR-5196-5p
- hsa-miR-7109-5p
- hsa-miR-3193
- hsa-miR-125b-5p
- hsa-miR-548ay-3p
- hsa-miR-505-3p
- hsa-miR-542-5p
- hsa-miR-6887-5p
- hsa-miR-185-5p
- hsa-miR-345-3p
- hsa-miR-5694
- hsa-miR-23b-5p
- hsa-miR-93-5p
- hsa-miR-1307-3p
- hsa-miR-6840-3p
- hsa-miR-3681-3p
- hsa-miR-125a-5p
- hsa-miR-23a-5p
- hsa-miR-302a-3p
- hsa-miR-1294
- hsa-miR-548as-3p
- hsa-miR-7155-5p
- hsa-miR-520g-3p
- hsa-miR-4667-5p
- hsa-miR-642b-5p
- hsa-miR-302e
- hsa-miR-7108-3p
- hsa-miR-655-5p
- hsa-miR-711
- hsa-miR-6133
- hsa-miR-6086
- hsa-miR-6777-5p
- hsa-miR-6805-5p
- hsa-miR-6780b-5p
- hsa-miR-4661-3p
- hsa-miR-3937
- hsa-miR-3202
- hsa-let-7a-5p
- hsa-miR-372-3p
- hsa-miR-6787-5p
- hsa-miR-4651
- hsa-miR-637
- hsa-miR-609
- hsa-miR-4319
- hsa-miR-4488
- hsa-miR-17-5p
- hsa-miR-8089
- hsa-miR-186-5p
- hsa-miR-149-5p
- hsa-miR-7106-3p
- hsa-miR-7-5p
- hsa-miR-6811-5p
- hsa-miR-670-5p
- hsa-miR-4510
- hsa-miR-6834-5p
- hsa-miR-6803-5p
- hsa-miR-216a-3p
- hsa-miR-6885-5p
- hsa-miR-302b-3p
- hsa-miR-4644
- hsa-miR-106a-5p
- hsa-miR-6816-5p
- hsa-miR-520h
- hsa-miR-4664-5p
- hsa-miR-6766-5p
- hsa-miR-6129
- hsa-miR-663a
- hsa-miR-6127
- hsa-miR-4697-5p
- hsa-miR-548t-3p
- hsa-miR-25-3p
- hsa-miR-520d-3p
- hsa-miR-520b-3p
- hsa-miR-4306
- hsa-miR-3179
- hsa-miR-3126-5p
- hsa-miR-1908-5p
- hsa-miR-4533
- hsa-let-7b-5p
- hsa-miR-548ap-3p
- hsa-miR-4747-5p
- hsa-miR-526b-3p
- hsa-miR-219a-1-3p
- hsa-miR-6819-5p
- hsa-miR-4700-5p
- hsa-miR-6812-5p
- hsa-miR-6889-5p
- hsa-miR-6511b-5p
- hsa-miR-3679-3p
- hsa-miR-4485-5p
- hsa-miR-4428
- hsa-miR-520e-3p
- hsa-miR-6783-5p
- hsa-miR-1539
